Gene set: TG(22:5(4Z,7Z,10Z,13Z,16Z)/18:2(9Z,12Z)/22:6(4Z,7Z,10Z,13Z,16Z,19Z))
Species: Homo sapiens
Database: Harmonizome dataset HMDB Metabolites of Enzymes
Link: http://www.hmdb.ca/metabolites/HMDB55035
Set type: metabolite
Association: protein-metabolite associations by manual literature curation
Measurement: association by literature curation

Genes (34):
APOA1, DGAT1, PNLIP, LIPC, APOC3, MOGAT1, CPT2, CPT1B, LIPA, APOB, LIPG, MOGAT2, MTTP, LPL, APOA4, SLC27A1, CPT1A, PNPLA3, P4HB, MGLL, MOGAT3, PNLIPRP2, LIPE, LIPF, APOE,
PNLIPRP1, PNPLA4, DGAT2, APOA5, CEL, CES1, CETP, CD36, PLB1
